# Abnormal axial skeleton morphology

Organism: Homo sapiens
Source: Human Phenotype Ontology gene annotations
Further genes annotated only to more specific terms: 2848

An abnormality of the axial skeleton, which comprises the skull, the vertebral column, the ribs and the sternum.

Genes with this phenotype in their diseases (1):
- DYRK1A (dual specificity tyrosine phosphorylation regulated kinase 1A): Intellectual disability syndrome due to a DYRK1A point mutation (ORPHA:464311, frequent)

Identifier: HP:0009121
Parent terms: is a Abnormal skeletal morphology
Child terms with annotated genes: Abnormal thorax morphology (955); Abnormality of the vertebral column (1646); Abnormal skull morphology (2536); Disproportionate short-trunk short stature (28); Aplasia/hypoplasia affecting bones of the axial skeleton (999); Supernumerary bones of the axial skeleton (30)
